Neuralgia, Vidian
Homo sapiens, DisGeNET, curated associations

UMLS: C0042656
Class: Disease or Syndrome

Associated genes (16):
- AGER (advanced glycosylation end-product specific receptor): score 0.30; CTD; 1 papers
- CACNA2D1 (calcium voltage-gated channel auxiliary subunit alpha2delta 1): score 0.30; CTD; 4 papers
- CYP17A1 (cytochrome P450 family 17 subfamily A member 1): score 0.30; CTD; 1 papers
- GFRA1 (GDNF family receptor alpha 1): score 0.30; CTD; 1 papers
- GRM5 (glutamate metabotropic receptor 5): score 0.30; CTD; 1 papers
- HMGB1 (high mobility group box 1): score 0.30; CTD; 1 papers
- HTR2C (5-hydroxytryptamine receptor 2C): score 0.30; CTD; 1 papers
- NTRK1 (neurotrophic receptor tyrosine kinase 1): score 0.30; CTD; 1 papers
- OPRM1 (opioid receptor mu 1): score 0.30; CTD; 2 papers
- PRKG1 (protein kinase cGMP-dependent 1): score 0.30; CTD; 1 papers
- SCN9A (sodium voltage-gated channel alpha subunit 9): score 0.30; CTD; 1 papers
- SCN10A (sodium voltage-gated channel alpha subunit 10): score 0.30; CTD; 1 papers
- TAC1 (tachykinin precursor 1): score 0.30; CTD; 1 papers
- TNF (tumor necrosis factor): score 0.30; CTD; 1 papers
- CXCR4 (C-X-C motif chemokine receptor 4): score 0.30; CTD; 1 papers
- GAL (galanin and GMAP prepropeptide): score 0.30; CTD; 1 papers
